Organism: Saccharomyces cerevisiae S288C
Source: Saccharomyces Genome Database phenotype annotations

Genes whose perturbation gives this phenotype (18):
- ADE1 (phosphoribosylaminoimidazolesuccinocarboxamide synthase): null, classical genetics, increased mutability relative to wt PMID:15932646
- ADE2 (phosphoribosylaminoimidazole carboxylase ADE2): null, classical genetics, increased mutability and decreased survival relative to wt; sensitive PMID:15932646
- YML012C-A: null, classical genetics, decreased survival relative to wt; sensitive PMID:15932646
- ADE3 (trifunctional formate-tetrahydrofolate ligase/methenyltetrahydrofolate cyclohydrolase/methylenetetrahydrofolate dehydrogenase ADE3): null, classical genetics, increased mutability relative to wt PMID:15932646
- HAM1 (nucleoside triphosphate pyrophosphohydrolase HAM1): null, classical genetics, hypermutability and decreased survival relative to wt; hypersensitive PMID:15932646
- LOG1 (Log1p): null, classical genetics, increased mutability relative to wt PMID:15932646
- ADE6 (phosphoribosylformylglycinamidine synthase): null, classical genetics, increased mutability relative to wt PMID:15932646
- IPK1 (inositol pentakisphosphate 2-kinase): null, classical genetics, increased mutability and decreased survival relative to wt; sensitive PMID:15932646
- ADE57 (bifunctional aminoimidazole ribotide synthase/glycinamide ribotide synthase): null, classical genetics, increased mutability relative to wt PMID:15932646
- ADE8 (phosphoribosylglycinamide formyltransferase): null, classical genetics, increased mutability relative to wt PMID:15932646
- VID27 (Vid27p): null, classical genetics, increased mutability and decreased survival relative to wt; sensitive PMID:15932646
- YGR035C (uncharacterized protein): null, classical genetics, increased mutability relative to wt PMID:15932646
- ADE12 (adenylosuccinate synthase): null, classical genetics, hypermutability and decreased survival relative to wt; hypersensitive PMID:15932646
- VIP1 (inositol polyphosphate kinase VIP1): null, classical genetics, increased mutability and decreased survival relative to wt; sensitive PMID:15932646
- SHE4 (She4p): null, classical genetics, decreased survival relative to wt; sensitive PMID:15932646
- TRP2 (anthranilate synthase TRP2): null, classical genetics, decreased survival relative to wt; hypersensitive PMID:15932646
- AAH1 (adenine deaminase): null, classical genetics, increased mutability and decreased survival relative to wt; sensitive PMID:15932646
- RIM101 (alkaline-responsive transcriptional regulator RIM101): null, classical genetics, increased mutability relative to wt PMID:15932646

Phenotype: resistance to chemicals: decreased (N(6)-hydroxyadenine)
Parent terms: is a resistance to chemicals: decreased
